Gene set: retinal flecks
Species: Homo sapiens
Database: Harmonizome dataset HPO Gene-Disease Associations
Description: Presence of multiple yellowish-white lesions of various size and configuration on the retina not related to vascular lesions. (Human Phenotype Ontology, HP_0012045)
Link: http://compbio.charite.de/hpoweb/showterm?id=HP:0012045
Set type: phenotype
Association: gene-phenotype associations by mapping disease genes to disease phenotypes
Measurement: association by data aggregation

Genes (7):
BEST1, PROM1, PRPH2, RDH5, RHO, RIMS1, RLBP1
